Gene set: GOBP_NEGATIVE_REGULATION_OF_MOTOR_NEURON_APOPTOTIC_PROCESS
Species: Mus musculus
Database: MSigDB 2026.2.Mm, GO biological process
Description: negative regulation of motor neuron apoptotic process
Exact source: GO:2000672

Members (7):
Bag1, Crlf1, Zpr1, Vps54, Map2k4, Map3k12, Clcf1
